Organism: Xenopus tropicalis
Source: Gene Ontology annotations
Aspect: biological process
Evidence codes: IBA biological aspect of ancestor

Genes annotated directly (1):
- lrrc4b (leucine rich repeat containing 4B): involved in, IBA

GO term: regulation of presynapse assembly
Any process that modulates the frequency, rate or extent of presynapse assembly.
Identifier: GO:1905606
Synonyms: regulation of presynapse biogenesis; regulation of presynaptic terminal assembly
Parent terms: is a regulation of synapse assembly; is a regulation of presynapse organization
Regulates: regulates presynapse assembly
